Gene list: PMC10291819-13287 2023 3380 MOESM9 ESM.pdf-9-CAMK4 CAMK4
Species: Homo sapiens
Database: Enrichr library Rummagene kinases
Study: PMC10291819
Set type: gene sets mined from supplementary tables of open-access papers
Resource: https://rummagene.com/

Genes (42):
ITGA2 ADAMTS4 GFPT2 ATP2A3 HOXD10 SYNPO2L ERICH2 CGB7 SLC38A5 RCOR2 EDNRB CGB2 SFRP2 FBN2 GYPA SCRG1 TRIM7 CGB8 KIF21B OTULINL LAMA2 CCL20 CGB5 CGB3 CGB1
GYPB UCP2 PLPP2 IL15RA ANXA3 GYPE OLR1 DPP4 MAMDC2 LRRC8C LHB BNC1 MOB3B TBX1 ABCC9 SCN9A TMEM204
